Organism: Homo sapiens
Source: Harmonizome dataset GeneRIF Biological Term Annotations
Set type: biological term
Association: gene-biological term associations from literature-supported statements describing functions of genes
Measurement: association by literature curation

Genes (7):
CASP2, CRP, CYP2C19, NFKB1, NPR2, PIDD1, TRAF6

Gene list: bifurcation
